Organism: Saccharomyces cerevisiae S288C
Source: Gene Ontology annotations
Aspect: cellular component
Evidence codes: IBA biological aspect of ancestor; IDA direct assay; IEA electronic annotation; NAS non-traceable author statement

Genes annotated directly (26):
- CBK1 (serine/threonine protein kinase CBK1): located in, IDA PMID:10970846; IEA
- STU2 (Stu2p): located in, IDA PMID:11511347
- KIN4 (putative serine/threonine protein kinase KIN4): is active in, IBA | located in, IDA PMID:16039591; IEA
- SPA2 (Spa2p): located in, IDA PMID:23673619
- DYN1 (dynein heavy chain): is active in, IBA | located in, IDA PMID:15642746; IEA
- HOF1 (formin-binding protein HOF1): located in, IDA PMID:23468521
- BEM2 (GTPase-activating protein BEM2): is active in, IBA | located in, IDA PMID:17914457
- STE18 (Ste18p): located in, NAS PMID:10087263
- FAR1 (cyclin-dependent protein serine/threonine kinase inhibiting protein FAR1): located in, NAS PMID:10087263
- NUM1 (Num1p): is active in, IBA | located in, IDA PMID:11121446; IEA
- PKH1 (serine/threonine protein kinase PKH1): located in, IDA PMID:12221112; IEA
- PAL1 (Pal1p): located in, IDA PMID:22190733
- SSK2 (mitogen-activated protein kinase kinase kinase SSK2): located in, IDA PMID:12181352; IDA PMID:12857882
- KEL1 (Kel1p): located in, IDA PMID:23673619
- SAC7 (GTPase-activating protein SAC7): is active in, IBA | located in, IDA PMID:23878277
- PKH2 (serine/threonine protein kinase PKH2): located in, IDA PMID:12221112; IEA
- BEM3 (GTPase-activating protein BEM3): is active in, IBA | located in, IDA PMID:17914457
- YTA6 (putative AAA family ATPase YTA6): located in, IDA PMID:11553699
- STE4 (G protein subunit beta): located in, NAS PMID:10087263
- BIK1 (Bik1p): located in, IDA PMID:11511347
- LSB5 (Lsb5p): located in, IDA PMID:12388763; IDA PMID:15651983; IDA PMID:18298676; IEA
- SLA1 (cytoskeletal protein-binding protein SLA1): located in, IDA PMID:11950888
- BEM1 (phosphatidylinositol-3-phosphate-binding protein BEM1): located in, IDA PMID:11927541; IEA
- ABP1 (Abp1p): located in, IDA PMID:11950888
- CDC24 (Rho family guanine nucleotide exchange factor CDC24): located in, NAS PMID:10087263
- KAR9 (Kar9p): is active in, IBA | located in, IDA PMID:9442113

Genes annotated directly: is active in, IBA (13):
- ARP2 (actin-related protein 2)
- BAG7 (GTPase-activating protein BAG7)
- FMP45 (Fmp45p)
- FRK1 (protein kinase FRK1)
- IQG1 (Iqg1p)
- PFY1 (profilin)
- PRR1 (serine/threonine protein kinase PRR1)
- RGA1 (GTPase-activating protein RGA1)
- RGA2 (GTPase-activating protein RGA2)
- RGD1 (GTPase-activating protein RGD1)
- RGD3 (Rgd3p)
- SUR7 (Sur7p)
- YNL194C (uncharacterized protein)

Genes annotated directly: located in, IEA (17):
- SLA2 (Sla2p)
- VTC2 (vacuolar transporter chaperone)
- CDC42 (Rho family GTPase CDC42)
- VTC4 (Vtc4p)
- BNI1 (formin BNI1)
- VTC1 (Vtc1p)
- VTC3 (vacuolar transporter chaperone)
- GIC1 (Gic1p)
- LSP1 (lipid-binding protein LSP1)
- FUS1 (Fus1p)
- GIC2 (Gic2p)
- SNF1 (AMP-activated serine/threonine-protein kinase catalytic subunit SNF1)
- BUD5 (Ras family guanine nucleotide exchange factor BUD5)
- GAG1 (Gag1p)
- SVL3 (Svl3p)
- NIS1 (Nis1p)
- AFI1 (Afi1p)

Complexes and other annotated entities (2):
- CDC24-FAR1-Gbetagamma complex: located in, NAS PMID:10087263
- Cytoplasmic dynein complex: located in, IDA PMID:29976118

Further genes annotated to more specific terms (142):
- ACT1 (actin)
- AIM21 (Aim21p)
- AIM3 (Aim3p)
- AIM44 (Aim44p)
- AIM7 (Aim7p)
- AIP1 (Aip1p)
- APP1 (phosphatidate phosphatase APP1)
- ARC15 (Arc15p)
- ARC19 (Arc19p)
- ARC35 (Arc35p)
- ARC40 (Arc40p)
- ARK1 (serine/threonine protein kinase ARK1)
- ARP3 (actin-related protein 3)
- ARV1 (sterol homeostasis protein ARV1)
- ATG40 (Atg40p)
- AXL2 (Axl2p)
- BBC1 (Bbc1p)
- BNI4 (Bni4p)
- BNI5 (Bni5p)
- BNR1 (formin BNR1)
- BSP1 (Bsp1p)
- BUD3 (Bud3p)
- BUD4 (Bud4p)
- BUD6 (formin-mediated actin nucleation enhancer)
- BZZ1 (Bzz1p)
- CAP1 (Cap1p)
- CAP2 (F-actin-capping protein subunit beta)
- CDC10 (septin CDC10)
- CDC11 (septin CDC11)
- CDC12 (septin CDC12)
- CDC3 (septin CDC3)
- CHC1 (clathrin heavy chain)
- CMD1 (calmodulin)
- COF1 (cofilin)
- CRN1 (coronin)
- CYK3 (Cyk3p)
- DMA2 (ubiquitin-conjugating protein DMA2)
- DPL1 (sphinganine-1-phosphate aldolase DPL1)
- ECM7 (Ecm7p)
- EDE1 (Ede1p)
- ELM1 (serine/threonine protein kinase ELM1)
- END3 (End3p)
- ENT4 (Ent4p)
- ERF2 (palmitoyltransferase ERF2)
- EXO70 (GTP-Rho binding exocyst subunit EXO70)
- EXO84 (exocyst subunit EXO84)
- FAT3 (Fat3p)
- FKS1 (1,3-beta-D-glucan synthase)
- GIN4 (protein kinase GIN4)
- GLC7 (type 1 serine/threonine-protein phosphatase catalytic subunit GLC7)
- GRR1 (SCF ubiquitin ligase complex subunit GRR1)
- GTS1 (Gts1p)
- HSL1 (protein kinase HSL1)
- HSL7 (protein arginine N-methyltransferase)
- ICE2 (Ice2p)
- INA1 (Ina1p)
- INN1 (Inn1p)
- INP51 (phosphoinositide 5-phosphatase INP51)
- INP52 (phosphatidylinositol-3-/phosphoinositide 5-phosphatase INP52)
- INP53 (phosphatidylinositol-3-/phosphoinositide 5-phosphatase INP53)
- IST2 (Ist2p)
- KCC4 (serine/threonine protein kinase)
- KEL2 (Kel2p)
- KIP2 (Kip2p)
- LAM1 (Lam1p)
- LAM4 (Lam4p)
- LAM5 (Lam5p)
- LAM6 (Lam6p)
- LAS17 (actin-binding protein LAS17)
- LCB4 (sphinganine kinase LCB4)
- LDB17 (Ldb17p)
- LSB1 (Lsb1p)
- LSB3 (Lsb3p)
- MAY24 (May24p)
- MLC1 (Mlc1p)
- MLC2 (Mlc2p)
- MMR1 (Mmr1p)
- MSB3 (Rab GTPase-activating protein MSB3)
- MSB4 (Rab GTPase-activating protein MSB4)
- MYO1 (myosin 1)
- MYO3 (myosin 3)
- MYO5 (myosin 5)
- NAP1 (histone chaperone NAP1)
- NBA1 (Nba1p)
- OSH2 (oxysterol-binding protein related protein OSH2)
- OSH3 (oxysterol-binding protein related protein OSH3)
- OSH6 (oxysterol-binding protein OSH6)
- OSH7 (oxysterol-binding protein related protein OSH7)
- PAL2 (Pal2p)
- PAN1 (actin cytoskeleton-regulatory complex protein PAN1)
- PEA2 (Pea2p)
- PIL1 (lipid-binding protein PIL1)
- PIN3 (Pin3p)
- PRK1 (serine/threonine protein kinase PRK1)
- PUN1 (Pun1p)
- RCY1 (Rcy1p)
- RSP5 (NEDD4 family E3 ubiquitin-protein ligase)
- RTN1 (Rtn1p)
- RTN2 (Rtn2p)
- RVS161 (amphiphysin-like protein RVS161)
- RVS167 (amphiphysin)
- SAC1 (phosphatidylinositol-3-phosphatase SAC1)
- SAC6 (fimbrin)
- SCD5 (Scd5p)
- SCP1 (Scp1p)
- SCS2 (phosphatidylinositol-binding protein SCS2)
- SEC10 (exocyst subunit SEC10)
- SEC15 (Rab GTPase-binding exocyst subunit SEC15)
- SEC3 (GTP-Rho binding exocyst subunit SEC3)
- SEC5 (exocyst subunit SEC5)
- SEC6 (SNARE-binding exocyst subunit SEC6)
- SEC8 (exocyst subunit SEC8)
- SEI1 (seipin)
- SEY1 (dynamin-like GTPase SEY1)
- SFH5 (Sfh5p)
- SHS1 (septin SHS1)
- SIP3 (Sip3p)
- SIZ1 (SUMO ligase SIZ1)
- SMT3 (SUMO family protein SMT3)
- SPH1 (Sph1p)
- SPR28 (septin SPR28)
- SPR3 (septin SPR3)
- SRV2 (adenylate cyclase-binding protein)
- SWF1 (palmitoyltransferase SWF1)
- SYP1 (Syp1p)
- TCB1 (tricalbin)
- TCB2 (tricalbin)
- TCB3 (Tcb3p)
- TDA2 (Tda2p)
- TEA1 (Tea1p)
- TNA1 (Tna1p)
- TPM1 (tropomyosin TPM1)
- TPM2 (tropomyosin TPM2)
- UTR2 (chitin transglycosylase UTR2)
- VPS1 (dynamin-like GTPase VPS1)
- VRP1 (Vrp1p)
- YPC1 (phytoceramidase)
- YPP1 (Ypp1p)
- YSC84 (Ysc84p)
- YSP2 (Ysp2p)
- YSW1 (Ysw1p)
- ZIP1 (Zip1p)

GO term: cell cortex
The region of a cell that lies just beneath the plasma membrane and often, but not always, contains a network of actin filaments and associated proteins.
Identifier: GO:0005938
Parent terms: is a cytoplasm; part of cell periphery
Child terms with annotated genes: polarisome (6); exocyst (9); septin ring (23); cortical cytoskeleton (79); septin complex (8); cleavage apparatus septin structure (25); cortical endoplasmic reticulum (31); endocytic patch (60); cell cortex region (9)
